Organism: Homo sapiens
Source: Harmonizome dataset HMDB Metabolites of Enzymes
Set type: metabolite
Association: protein-metabolite associations by manual literature curation
Measurement: association by literature curation

Genes (34):
APOA1 APOA4 APOA5 APOB APOC3 APOE CD36 CEL CES1 CETP CPT1A CPT1B CPT2 DGAT1 DGAT2 LIPA LIPC LIPE LIPF LIPG LPL MGLL MOGAT1 MOGAT2 MOGAT3
MTTP P4HB PLB1 PNLIP PNLIPRP1 PNLIPRP2 PNPLA3 PNPLA4 SLC27A1

Set: TG(18:2(9Z,12Z)/20:0/18:3(9Z,12Z,15Z))
Link: http://www.hmdb.ca/metabolites/HMDB52464
